microRNA set: cellular macromolecule catabolic process
Species: Mus musculus
Database: miEAA, miRPathDB GO Biological process mature

microRNAs (3):
mmu-miR-222-3p mmu-miR-3080-3p mmu-miR-682
